Organism: Homo sapiens
Source: KEA3, mentha library
Content: binding partners from mentha

Interacting proteins (98):
AHCY, AKIP1, ALDOA, ANKLE2, APP, ARF3, ATF2, ATP5F1A, CACYBP, CANX, CBR1, CCT2, CCT3, CCT4, CCT5, CCT6A, CCT8, CKB, CLTC, DDX1, DDX3X, DHX9, EEF1A1, EEF1B2, EEF1D,
EEF2, EIF4A1, EIF5B, ENO1, EPRS1, FASN, FGF12, FUS, G3BP1, GANAB, GAPDH, GDI2, GFM1, GPX4, H1-2, H1-4, HNRNPA1, HNRNPK, HSP90B1, HSPA5, HTRA2, IGF2BP2, ILF3, IQGAP1, LDHA,
LDHB, MAP3K4, MAPK12, MAPK8IP2, MAPKAPK3, MAPT, MARCKS, MBP, MDH2, NAP1L4, NASP, NONO, NUCLEOLIN, NUDC, PABPC1, PAICS, PARP1, PDIA3, PDIA6, PFN1, PGAM1, PGK1, PHGDH, PKM, PLS3,
POTEF, PPA1, PRDX6, PRKD1, RAN, RPLP2, RPS14, RPS3, SERBP1, SFPQ, SMAD4, SQSTM1, STIP1, TAF15, TAGLN2, TFG, TMPO, UBA1, VCP, XRCC6, YBX1, YWHAB, YWHAZ

Kinase: MAPK13 (mitogen-activated protein kinase 13)
